Organism: Homo sapiens
Source: LncTarD

Negatively regulated targets (1):
- NEAT1 (nuclear paraspeckle assembly transcript 1): Breast cancer, transcriptional regulation, tumorigenesis(+); PMID 27556296

Regulator (lncRNA or gene): BRCA1 (BRCA1 DNA repair associated)
